Organism: Homo sapiens
Source: Harmonizome dataset DisGeNET Gene-Disease Associations
Set type: disease
Association: gene-disease associations curated from genetic association studies
Measurement: genetic association by data aggregation from genome-wide association and other genetic association studies

Genes (21):
APOA1, APOA2, APOA4, APOB, APOC3, APOE, BMP1, CETP, CRP, GALNT2, GPR162, LCAT, LIPC, LIPG, LPA, LPL, LRP4, NAT10, PLTP, PON1, SCARB1

Set: Cholesteryl Ester Transfer Protein Deficiency
Link: https://www.disgenet.org/browser/0/1/0/C0342883
